negative regulation of Wnt signaling pathway
Xenopus tropicalis, Gene Ontology annotations

Any process that stops, prevents, or reduces the frequency, rate or extent of the Wnt signaling pathway.

Identifier: GO:0030178
Synonyms: down regulation of frizzled signaling pathway; down regulation of Wnt receptor signaling pathway; down-regulation of frizzled signaling pathway; down-regulation of Wnt receptor signaling pathway; downregulation of frizzled signaling pathway; downregulation of Wnt receptor signaling pathway
Parent terms: is a negative regulation of signal transduction; is a regulation of Wnt signaling pathway
Regulates: negatively regulates Wnt signaling pathway
Child terms with annotated genes: Wnt receptor catabolic process (2); negative regulation of canonical Wnt signaling pathway (44); negative regulation of non-canonical Wnt signaling pathway (3)
Aspect: biological process
Evidence codes: IBA biological aspect of ancestor; IDA direct assay; IEA electronic annotation; IMP mutant phenotype; ISS sequence or structural similarity

Genes annotated directly (5):
- apcdd1 (adenomatosis polyposis coli down-regulated 1): acts upstream of or within, IEA; ISS | involved in, IBA
- znrf3 (zinc and ring finger 3): acts upstream of or within, IMP PMID:31934854; IEA
- ptprk (protein tyrosine phosphatase receptor type K): acts upstream of or within, IDA PMID:31934854; IMP PMID:31934854
- nkd1 (naked cuticle homolog 1): acts upstream of or within, IEA | involved in, IBA
- trabd2b (Trab domain containing 2B): acts upstream of or within, IEA; ISS | involved in, IBA

Genes annotated directly: acts upstream of or within, IEA (12):
- trabd2a (TraB domain containing 2A)
- chd8 (chromodomain helicase DNA binding protein 8)
- apcdd1l (adenomatosis polyposis coli down-regulated 1-like)
- dkk3 (dickkopf WNT signaling pathway inhibitor 3)
- dkk1 (dickkopf WNT signaling pathway inhibitor 1)
- dkkx (dickkopf x)
- rnf43 (ring finger protein 43)
- lzts2 (leucine zipper, putative tumor suppressor 2)
- notum (notum, palmitoleoyl-protein carboxylesterase)
- dkk2 (dickkopf WNT signaling pathway inhibitor 2)
- apc (adenomatous polyposis coli)
- apc2 (adenomatosis polyposis coli 2)

Genes annotated directly: acts upstream of or within, ISS (4):
- cer1 (cerberus 1, DAN family BMP antagonist)
- wt1 (WT1 transcription factor)
- hmgxb4 (HMG box domain containing 4)
- sox18 (SRY-box 18)

Genes annotated directly: involved in, IBA (6):
- shisa2 (shisa family member 2)
- c1h12orf43 (chromosome 1 C12orf43 homolog)
- ctnnbip1 (catenin beta interacting protein 1)
- grb10 (growth factor receptor bound protein 10)
- nxn (nucleoredoxin)
- sostdc1 (sclerostin domain containing 1)

Further genes annotated to more specific terms (35):
- axin1 (axin 1)
- stk3 (serine/threonine kinase 3)
- tmem88 (transmembrane protein 88)
- frzb (frizzled related protein)
- sox9 (SRY-box 9)
- dab2 (Dab, mitogen-responsive phosphoprotein, homolog 2)
- tmem170b (transmembrane protein 170B)
- sox17a (SRY-box 17 alpha)
- wnt11 (Wnt family member 11)
- nphp4 (nephrocystin 4)
- nphp4.2 (nephronophthisis 4, gene 2)
- dact3 (dishevelled binding antagonist of beta catenin 3)
- otud5 (OTU deubiquitinase 5)
- tle2 (transducin like enhancer of split 2)
- LOC100493204
- gsk3b (glycogen synthase kinase 3 beta)
- sdhaf2 (succinate dehydrogenase complex assembly factor 2)
- tle4 (TLE family member 4, transcriptional corepressor)
- gsk3a (glycogen synthase kinase 3 alpha)
- vangl2 (VANGL planar cell polarity protein 2)
- rnf213.2 (ring finger protein 213 gene 2)
- tcf7l2 (transcription factor 7 like 2)
- nphp3 (nephronophthisis 3 (adolescent))
- LOC116406464
- tle1 (transducin like enhancer of split 1)
- ptpro (protein tyrosine phosphatase, receptor type O)
- rnf213 (ring finger protein 213)
- axin2 (axin 2)
- amer2 (APC membrane recruitment protein 2)
- ppp2r3a (protein phosphatase 2 regulatory subunit B''alpha)
- draxin (dorsal inhibitory axon guidance protein)
- sfrp4 (secreted frizzled related protein 4)
- tpbg (trophoblast glycoprotein)
- csnk1a1 (casein kinase 1 alpha 1)
- tmem131l (transmembrane 131 like)
